Diffuse alveolar damage
Homo sapiens, Human Phenotype Ontology gene annotations

Diffuse alveolar damage (DAD) describes a common histologic injury pattern of the lung. The early stages are characterized by epithelial cell necrosis and sloughing, fibrous exsudate, edema, and hyaline membranes made of surfactant and proteins, filling the alveoli. This results in impaired gas exchange. In later stages, type II cells and myofibroblasts proliferate within the interstitium and airspaces. The corresponding clinical entity is acute respiratory distress syndrome (ARDS). DAD may result from pulmonary drug toxicity, occurs in immunosuppressed, severe viral infections, acute interstial pneumonitis, and crack cocaine inhalation.

Identifier: HP:0033006
Parent terms: is a Abnormal pulmonary alveolar system morphology

Genes with this phenotype in their diseases (1):
- DNM1L (dynamin 1L): encephalopathy, lethal, due to defective mitochondrial peroxisomal fission 1 (OMIM:614388, 1/1)
